SW1271
Homo sapiens, Harmonizome dataset CCLE Cell Line Gene CNV Profiles

disease: carcinoma; small cell lung cancer (Cell Line Ontology, CLO_0009184)

Set type: cell line
Association: gene-cell line associations by copy number variation of gene across cell lines
Measurement: copy number variation by microarray

High copy number (1076):
MED17 BPIFA2 BPIFB2 BPIFB6 BPIFB3 BPIFB4 C20orf144 NECAB3 E2F1 ACTL10 SNTA1 CBFA2T2 ZNF341 IZUMO1R GPR83 HEPHL1 PIWIL4 C11orf97 FUT4 VSTM5 AMOTL1 PANX1 EIF2S2 RALY MIR4755
CHMP4B BPIFA3 BPIFB1 BPIFA1 BPIFA4P CDK5RAP1 OR2T11 SNORA8 SNORA1 SNORA32 SNORA18 MIR1304 SNORA40 TAF1D CEP295 BKGD SCARNA9 SNORA25 SNORD6 SNORD5 OR2T10 PXMP4 ANKRD49 MRE11 SUN5
OR2L1P OR2AK2 OR2L5 OR2L3 OR2L2 OR2T4 OR2M1P OR2T33 OR2M7 OR14C36 OR2T12 OR2M2 OR2M4 OR2M3 OR2M5 OR2T6 OR2T5 OR2G6 OR2T3 ZNF692 ZNF672 MIR3124 HMGB3P1 ACSS2 TP53INP2
PROCR MYH7B NCOA6 MIR499A MIR499B PGBD2 SH3BP5L EDEM2 GSS EIF6 SACK1C MMP24 LYPD8 LINC00534 TRPC4AP GGT7 CALN1 ZNF669 LINC02897 ZNF496 VN1R5 OR2C3 GCSAML-AS1 OR2W5 NLRP3
OR2G3 ZNF670 MIR3916 OR2B11 GCSAML OR2G2 DRC8 OR13G1 OR14A16 OR11L1 OR2W3 OR1C1 TRIM58 OR6F1 OR2L8 OR2T8 LOC339568 OR2T1 KBTBD3 AASDHPPT HNRNPU COX20 LINC01341 SCCPDH ZNF695
ZNF670-ZNF695 FER1L4 ERGIC3 ZNF124 MAP1LC3A MIR644A DYNLRB1 GDF5 UQCC1 PIGU CEP250 SLC35F2 ASIP RMND5A RNF103-CHMP3 LOC255654 TFB2M RAB5IF SLA2 TGIF2-RAB5IF TGIF2 MYL9 NDRG3 CNST OR2T2
OR2L13 KIF26B MSANTD4 ZNF438 AHCTF1 LYZL2 C20orf173 MAP3K8 MTPAP JCAD ITCH CASP4 AHCY MIR604 AAR2 TEX12 IL18 BCO2 PLET1 SDHD TIMM8B PTS FDXACB1 CFAP68 EPB41L1
NORAD CARD18 GRIA4 PTCHD3P1 LYZL1 MIR938 CASP12 LOC643923 SLN ELMOD1 CASP1 CARD16 SCAND1 MKX CNBD2 TTC12 ANKK1 NCAM1-AS1 MIR4301 DRD2 WAC WAC-AS1 LINC00837 BAMBI PIH1D2
NKAPD1 CRYAB DLAT C11orf52 DIXDC1 HSPB2-C11orf52 HSPB2 FAM76B CEP57 MTMR2 DLGAP4 ALKBH8 ENDOD1 SRSF8 NALF2 KIAA0825 MPP7 POU2AF2 CASP5 MIR1468 MIR1260B JRKL CCDC82 CARD17P GUCY1A2
ODAD2 KDM4D CWC15 KDM4E JRKL-AS1 ROMO1 NCAM1 ALG9 PPP2R1B SESN3 PJA1 FDX1 OR2T27 MIR34C MIR34B BTG4 LOC100132078 POU2AF1 MIR4491 LAYN HOATZ ASB12 AMER1 OR14I1 LINC00670
SPAG4 CPNE1 RBM12 NHSL2 LOC441601 GDPD2 DLG3 GCNA OGT CXCR3 INGX OR4C13 RBM39 SIK2 NFS1 TOPAZ1 P2RY4 AWAT1 ARR3 KIF4A PDZD11 RAB41 ARHGAP20 ELAC2 MYOCD
ARHGAP44 MTMR8 ARHGEF9 SPIN4 LOC643733 MAML2 ZC3H12B LAS1L FRMD8P1 ACAT1 CUL5 PHF20 TEX11 NLGN3 MED12 NONO FOXO4 SNX12 ITGB1BP2 IL2RG GJB1 CXorf65 ZMYM3 TAF1 LOC100132741
LINC00891 MIR138-1 ABHD5 CDRT15P1 COX10-DT POGLUT3 OTUD6A MIR676 AWAT2 C11orf87 ZC3H12C RDX PABIR2 RAP2C RAB39A EDA2R MIR548D2 MIR548AA2 NPAT OR4C12 POU2AF3 COLCA1 HS3ST3A1 ZC4H2 HEPH
SNRK DDX10 FHL1 MMGT1 SLC9A6 DDI1 EFNB1 DGAT2L6 SMYD3 LOC643770 SLC9A7P1 SVIL SMIM10 RTL8B RTL8C PABIR3 MIR450A1 MIR450A2 MIR424 MIR503 MIR450B MIR542 MIR503HG MOSPD1 PHF6
CCDC160 HPRT1 MIR18B MIR92A2 MIR106A MIR363 MIR20B MIR19B2 HS6ST2-AS1 MBNL3 ATM EXPH5 PPWD1 CENPK RGS7BP XRCC6P5 MIR223 SNRK-AS1 SLF1 SLC7A3 ANO10 ARRDC3-AS1 ARRDC3 MIR4731 MAP7D3
ADGRG4 CDRT15 MGC12916 LGALS9B EDA POLR3G LYSMD3 MBLAC2 COX10 LINC01278 SLC25A3 SNORA53 ZNF75D SMIM10L2B RTL8A PLAC1 LINC00629 ETDB SMIM10L2A GPC4 TFDP3 USP26 SREK1 MIR504 FGF13-AS1
FGF13 C11orf65 CDR1 LINC00632 SOX3 SRD5A1P1 F9 RNF180 KGD4 SREK1IP1 MIR4693 VSIG4 POMGNT2 INTS6L GASK1A SEC22C SS18L2 VIPR1 CETN3 POU5F2 MEIS3P1 CDRT4 MIR2277 STARD8 YIPF6
HS3ST3B1 NR2F1 NR2F1-AS1 TRAPPC13 TRIM23 LDOC1 CDRT15L2 FAM81B GPR150 RFESD TMPO TMPO-AS1 TVP23C CT55 LOC100303749 ZNF449 GPC3 HTR1A SLC6A13 SHISAL2B MIR3660 ZIC3 GPR101 LINC00892 ARHGEF6
CD40LG MIR934 MIR9-2 PIK3R1 CCNH MIR4280 TMEM161B-DT MIR320D2 RASA1 CXorf66 MIR505 TMEM161B SLC30A5 CCDC7 CENPH CCNB1 LINC01554 SPATA9 GLRX RHOBTB3 SPANXD SNORD138 COX7C MAGEC2 PDGFD
FBXW10B ELL2 ERAP2 CAST ERAP1 LYZL4 AR HIGD1A CYP8B1 ACKR2 NKTR ZNF662 KRABD1 CCDC125 TAF9 RAD17 TEKT3 RIOK2 LIX1 TVP23C-CDRT4 MIR1288 VGLL1 BRS3 HTATSF1 SGTB
ZBTB47 KLHL40 CCDC13-AS1 CCDC13 LNPEP IGBP1 HHATL ARSK DIMT1 PCSK1 LRRC70 CT45A6 CDRT7 UBB CENPV MIR9-2HG SPANXC CWC27 RGMB-AS1 CDK7 ADAMTS6 MAGEC3 MSN TRIM16 TTC19
CCK TBC1D26 ZSWIM7 ADORA2B APAF1 IKBIP MIR583 CCDC144CP PMP22 CDRT15P2 DCLRE1B BCL2L15 PTPN22 OLFML3 AP4B1 RSBN1 AP4B1-AS1 HIPK1 CD180 OPHN1 PIGL NLN SPANXB1 SKIC3 CT45A2
HS6ST2 MCTP1 KIF2A IPO11 ABCC6 ERBIN MEF2C SNORD65 TRPV2 SNORD49B SNORD49A KCND3 ATP11C RGMB ARHGAP42 NBPF22P NEK10 MAGEC1 SPANXN4 MARVELD2 ZNF287 LOC100289230 CHD1 ZNF286A NCOR1
FAM174A ADGRV1 SMCR5 APRG1 TENT2 SAGE1 CT45A5 KRT16P3 RBMX SNORD61 SLC4A7 MCF2 EOMES CMYA5 LOC100133050 CRHBP AGGF1 ZBED3 SNORA47 MIR33B SREBF1 SPANXN2 SLITRK4 ST8SIA4 UBE2NL
LRRC3B SNHG29 LRRC75A ENC1 MIR3920 TRPC6 ZNF366 SMIM15 EIF1B LOC91450 SH2D7 BDP1 IDH3A CIB2 SPECC1 SPANXN1 TRAK1 SLITRK2 LOC645752 MIR890 MIR891A MIR891B MIR888 MIR892A MIR892B
SLCO4C1 SLCO6A1 AKAP10 ERCC8 GIN1 LOC440040 PPIP5K2 CT45A1 CT45A3 SCARNA18 MIR3977 TMEM167A XRCC4 JMY HOMER1 MTX3 THBS4 MOBP S100Z F2R NCRUPAR OTP F2RL2 TBCA SCAMP1
LHFPL2 ZBED3-AS1 MIR4803 MAP1B PTCD2 MRPS27 TOM1L2 MIR4804 TNPO1 MIEF2 SHMT1 SMCR8 SPANXN3 NUDT12 MIR514A1 BTF3 FOXD1 GFM2 NSA2 ARB2A PEMT PMCHL2 TSPAN3 FMR1 FMR1-AS1
FMR1NB MCCC2 TBC1D2B ENTPD3 ENTPD3-AS1 RPL14 ALDH3A1 GOLGA4 ZNF620 ZNF621 ZNF619 ZNF624 VILL MIR26A1 SACK1G ANGPTL5 FLII ATPAF2 LLGL1 ALKBH5 MYO15A DRG2 GID4 RPS23 ACOT12
HAPLN1 VCAN ACSBG1 LINC03122 WDR41 PDE8B MMP13 OSBPL10-AS1 SERINC5 ZCCHC9 DCLK3 SLC25A38 EPM2AIP1 DNAJA4 SKIC8 HYKK F2RL1 TSLP CHRNA5 PART1 PSMA4 FAM151B ZFYVE16 ANKRD34B IREB2
LOC644936 CRSP8P SNORA6 SNORA62 RPSA ATG10 XIRP1 GORASP1 TTC21A TMEM171 CX3CR1 CCR8 TOP3A BHMT BHMT2 MIR5003 MIR510 POLK KRT17P5 POC5 MACIR FBXW10 TVP23B UTP15 ANKRA2
PAM GCNT4 FAM169A FOXO3B TMEM174 LOC253044 WDR48 LINGO1 LINC00597 SLC22A13 SLC22A14 SLC47A2 MYD88 ALDH3A2 OXSR1 ACAA1 MIR548I4 DLEC1 PSTPIP1 EIF1B-AS1 PLCD1 ULK2 SLC7A5P1 PRPSAP2 SPN
QPRT PLD6 COPS3 CNTN5 ST20-AS1 MTHFS ST20-MTHFS ST20 MMP3 MMP1 MMP10 MMP12 WTAPP1 LINC01023 DRC3 FER TRANK1 CRABP1 CSRNP1 SLC5A10 MIR128-2 ATP6AP1L CHRNA3 CHRNB4 ELOVL7
RAB9BP1 SLC25A46 STT3B DYNC2H1 MLH1 RASGRF2 MINAR1 CTSH MORF4L1 ADAMTS7 MIR184 MTRNR2L2 DCUN1D5 DHFR AP3B1 TMED3 LRRFIP2 OR2T35 PGR DMGDH MIR506 MIR507 MIR508 MIR509-2 MIR509-1
MIR509-3 ARSB RAI1 PDCD6IP FLCN RCN2 CARTPT EVPLL STAC ZSWIM6 RASD1 NT5M MED9 C16orf54 ZG16 MPRIP KIF22 MAZ PRRT2 BCL2A1 TNFRSF13B MMP8 TRIM16L MYRIP LINC00927
CEP126 CLASP2 LOC613037 TLCD3B FIMP1 ALDOA CORO1A DOC2A HIRIP3 TAOK2 INO80E TMEM219 FBXL2 ZNF286B TSSK1B DEPDC1B TBC1D28 MSH3 YTHDC2 ZNF860 RASGRF1 SUPT3H ACVR2B-AS1 ACVR2B ANKRD34C
LOC646938 ARHGEF28 EPN2-AS1 EPN2-IT1 ULK4 SLC47A1 GADL1 FEZF2 ANKRD31 EDIL3 UBP1 FCHO2 MIR514B TMEM232 SCN10A LOC100289673 MAN2A1 HMG20A ANKRD36 CDIPTOSP CDIPT PAGR1 MVP SEZ6L2 ASPHD1
PJA2 CNOT10 TMPPE SUSD5 MMP27 CRTAP ITGA9 PTPRG-AS1 CCR4 GLB1 YPEL3 OSBPL10 TBX6 PPP4C GDPD3 MAPK3 TRIM71 KCTD13 IL16 NDUFAF2 STARD5 TMC3 XYLB RNF112 B9D1
LINC00691 MIR1180 MFAP4 MAPK7 EXOG SPZ1 CEP15 WDR36 HEXB BIRC2 FAM106A KCNN2 BIRC3 SSBP2 LOC729911 EPN2 ZFAND6 FAH TMED7 TICAM2 TMED7-TICAM2 FEM1C SMG1P5 TLNRD1 MESD
MIR4514 HMGCR TMEM123 SCN5A SCN11A CFAP161 FBXL17 GPD1L RAB5A NR1D2 SGO1 EFHB PP2D1 CKMT2-AS1 CKMT2 TGFBR2 NKIRAS1 LINC00693 RPL15 THRB-AS1 CTNNB1 ARNT2 SGO1-AS1 CFAP300 ABHD17C
AZI2 UBE2E1 CD2BP2 CMC1 CCDC144BP MAST4 MIR4792 MIR549A CMTM6 CMTM8 CMTM7 ARPP21 PEAK1 DCP2 RARB CCDC112 PGGT1B OXSM NGLY1 KAT2B MMP7 TOP2B MIR4442 DYNC1LI1 GRAP
DIAPH2 LINC00692 THRB MMP20 IQGAP2 MIR514A3 MIR514A2 SNX29P2 CERT1 SEMA6A CEMIP MIER3 ZCWPW2 SETD9 YAP1 VENTXP7 SAXO2 C5orf24 CAMLG TBC1D10B DDX46 ARL14EPL HSPB3 CDO1 ATG12
MEX3B LGALS9C CATSPER3 MIR4461 TXNDC15 DDX4 PCBD2 USP32P2 ACSL6 PITX1 IL3 CSF2 P4HA2 SMAD5-AS1 SEC24A MIR1289-2 LOC340074 SLC25A48 IL9 MACROH2A1 FSTL4 EFL1 EPHA1-AS1 IL6ST LVRN
ACTBL2 MINAR2 LINC00992 MIR4791 SNX18 MIR3936HG MIR3936 PDLIM4 SLC22A4 FNIP1 LOC389332 RAPGEF6 NEUROG1 CXCL14 VTRNA2-1 TGFBI HSPA4 LINC02900 MAMLD1 UBE2B ADAMTS19 CDKL3 IL31RA MIR3661 DCANP1
TIFAB

Low copy number (1397):
DEFB135, DEFB136, NEIL2, FDFT1, DEFB134, REEP5, CECR2, COBL, DNAH7, FBXO25, TDRP, KBTBD11, DLGAP2, SEPTIN14P20, LONRF1, MIR3926-2, MIR3926-1, SH3RF3, HDHD5-AS1, TMEM121B, CECR3, LOC286083, LOC340357, CLN8, MIR596,
ZNF596, RPL23AP53, PEX26, TUBA8, ATP6V1E1, MIR648, FLJ41941, FAM86B2, MIR3198-1, MICAL3, TSSK2, ESS2, DGCR11, MIR548AS, BIVM-ERCC5, ERCC5, METTL21C, TEX30, BID, BCL2L13, GSC2, C8orf48, DLC1, MIR4705, ERICH1,
TRMT9B, FLJ44635, CTSB, HSD17B4, IKZF1, GATA4, FANCA, HDHD5, ADA2, IL17RA, ARHGEF10, HSFY1P1, GAB4, FAM86B1, ACSL5, DGCR5, LINC00460, METTL21EP, LRTM3, BIVM, POGLUT2, EFNB2, TPP2, SLC10A2, LIG4,
MYO16-AS1, FGF14-AS2, SGCZ, NOTCH2NLA, FFAR4, RBP4, ZNF423, ANKRD62P1-PARP4P3, CCT8L2, SLC9A4, CECR7, PARVB, DGCR2, IRS2, TPTEP1, CACNA2D1, KLK2, ARGLU1-DT, ARGLU1, ABHD13, FGF14-IT1, SOX1, PRKD1, NAXD, ING1,
PRECSIT, ANKRD10, TEX29, NEGR1-IT1, DIS3L2, LOC100130964, LOC729950, LINC00443, DKK4, VDAC3, POLB, CHRNA6, THAP1, MIR4469, AP3M2, KAT6A, IDO1, TCIM, TNFSF13B, USP18, LINC00343, TUBGCP3, LOC100134317, ADAM18, MCF2L-AS1,
CARS2, COL4A2-AS1, PLPP5, DDHD2, BAG4, LSM1, STAR, LETM2, ASH2L, ADRB3, EIF4EBP1, PLPBP, ZNF703, ERLIN2, LOC728024, GOT1L1, ADAM2, GINS4, MIR486-1, NKX6-3, GOLGA7, TM2D2, ADAM32, HTRA4, RNF170,
SMIM19, BRF2, ADGRA2, ADGRB3, IKBKB, GBE1, POTEA, FNTA, HGSNAT, HOOK3, POMK, RNF122, DUSP26, SPACA7, ATP11AUN, LINC00665, F10, F7, MIR548AN, KCNU1, RAB11FIP1, NSD3, RALYL, CES1, SFRP1,
PLEKHA2, CHRNB3, GGT3P, PLAT, MYOM2, LINC00115, LAMP1, CUL4A, PROZ, ADPRHL1, PPP2CB, UBXN8, GSR, RBPMS-AS1, TEX15, LOC100506990, MIR554, CGN, TIPE2, TNFAIP8L2-SCNM1, SEMA6C, VPS72, RFX5, ZNF687, PI4KB,
SCNM1, LYSMD1, TMOD4, PSMD4, PIP5K1A, TTI2, MAK16, SLC25A1, ARHGEF7, SELENBP1, GOLGA8B, MIR3148, SARAF, LINC00589, MBOAT4, CNTNAP5, LEPROTL1, FAM90A2P, TACC1, XKR3, MIR4287, ESCO2, PBK, ANXA9, CDC42SE1,
BNIPL, C1orf56, MLLT11, MINDY1, INTS9, EXTL3, MIR4288, DUSP4, GABPB2, SLC20A2, MIR3622A, MIR3622B, CLU, DCUN1D2, ELP3, FGF20, GRTP1, CNOT7, ZDHHC2, NRG1-IT3, PCID2, RBPMS, SMIM18, PURG, RPTN,
S100A10, TCHHL1, S100A11, C2CD4D, THEM5, THEM4, LOC100132111, LINGO4, RIIAD1, OAZ3, CELF3, POGZ, LINC01128, OTUD7B, MTMR11, SF3B4, SV2A, BOLA1, H2BC21, H2AC21, H2AC20, PLEKHO1, PRPF3, MCL1, ECM1,
ADAMTSL4, FALEC, MIR4257, CTSS, ENSA, CTSK, GOLPH3L, TARS2, LOC100631378, CCDC25, ASCL5, XBP1, NEGR1, CCDC117, H3C13, CYB5R1, DCTN6, LINC02209, LINC03042, ADIPOR1, RABIF, TMEM183A, PCAT6, MGAT4EP, KLHL12,
FCGR1A, ZBED6, FMOD, ADORA1, ZC3H11A, OPTC, BTG2, BTG2-DT, CHIT1, CHI3L1, PRELP, SNORA77, LAX1, LINC00260, FGL1, PTPN7, ZNF281, SNRPE, GPR37L1, ARL8A, PNOC, CHEK2, FZD3, KDM5B, HSCB,
CERS2, MIR383, NAT2, PNMA2, CHRNA2, VPS37A, TRIM35, UBE2T, PTPRVP, LGR6, FBXO16, ADAMDEC1, LTAP1, CFAP141, MIR190B, RPS27, SLC39A1, RAB13, JTB, CRTC2, CREB3L4, LINC00628, ZNF395, DDX59, LOC100128993,
NKX3-1, STC1, FLG, TCHH, SH2D4A, TUFT1, MRPL9, NKX2-6, INTS10, LZTS1, ATP6V1B2, LPL, LZTS1-AS1, CIART, C1orf54, ANP32E, CA14, APH1A, RPRD2, HORMAD1, GSTTP2, TMEM9, IGFN1, PKP1, INAVA,
KIF21B, LAD1, CACNA1S, GPR25, DGCR6, LOC148709, CLTCL1, NBPF10, MYOG, ATP2B4, LOC646268, CD1A, CD1C, HDGF, CRABP2, PRCC, MRPL24, METTL25B, ISG20L2, INSRR, SH2D2A, ETV3L, ETV3, CYCSP52, FCRL4,
CFHR2, PIK3C2B, SOX13, LINC00303, CCNQP1, KISS1, GOLT1A, ETNK2, REN, EPHX2, MDM4, PHLDA3, SETDB1, PRUNE1, NEFL, KIF13B, NEFM, NAT1, PDGFRL, MIR5191, PCM1, TMEM81, RBBP5, RPS10P7, POFUT3,
TMCC2, ADAM7, CHTOP, S100A13, S100A14, S100A16, S100A1, ILF2, S100A5, S100A4, S100A6, S100A3, S100A2, NPR1, HAX1, IL6R, DENND4B, TPM3, SLC27A3, GATAD2B, WRN, LOC286114, KIF14, CAMSAP2, HRNR,
CRNN, FLG2, TDRKH, H2BC20P, PSMB4, SLC45A3, LOC284581, NUCKS1, RAB29, ELK4, LEMD1-AS1, SLC60A1, SLC41A1, CDK18, LOC284578, SLC18A1, NUAK2, GTF2E2, NES, BCAN, VPS45, ZBTB41, ASPM, FGFR1, SLC9D1,
UNC5D, LOC390705, SWINGN, GAS6-DT, LINC00552, CDC16, UPF3A, ENTPD4, TNNT2, TNNI1, PPP1R12B, MIR181B1, MIR181A1, LHX9, C1orf53, CD1B, FCRL5, OR10K2, ARHGEF11, MIR765, LRRC71, FCRL1, FCRL2, FCRL3, CD5L,
HMBOX1, LINC00862, GPAT4, ASAH1, GNRH1, SHISA4, DSTYK, CNTN2, PTK2B, ADRA1A, MIR214, DNM3OS, MIR3120, MIR199A2, PIGC, METTL13, VAMP4, MYOC, SCARA3, MIR135B, MYC, LORICRIN, PGLYRP3, S100A7, S100A7P3,
S100A7A, PGLYRP4, S100A8, S100A12, AQP10, ATP8B2, UBAP2L, NUP210L, NUGGC, RNPEP, LCE5A, CRCT1, RAB20, ELF3, SNX27, GPHRB, GJA8, SLC26A9, PM20D1, KLHDC8A, BGLAP, HAPLN2, MIR9-1HG, MIR9-1, TTC24,
NAXE, GPATCH4, TNFRSF10A, R3HCC1, TNFRSF10A-DT, VHLL, SMG5, GLMP, TMEM79, TSACC, PAQR6, RHBG, TIMM17A, PDIA3P1, PRKAB2, F13B, MRPS21, HYDIN2, GRK1, ATP4B, GAS6-AS1, ADAM9, GAS6, SELE, MYO10,
GOLGA8A, OR6K2, OR6N1, OR6K6, OR6N2, PTPRC, ATP6V1G3, MYBPH, CD1D, CD1E, OR6P1, OR10Z1, OR10X1, OR10R2, OR10T2, OR10K1, INSL4, PEAR1, NTRK1, CHD1L, LRRN2, KLHL20, ANKRD45, LOC730159, PRDX6,
TNFSF18, TNFSF4, NR5A2, KCTD9, CDCA2, MIR1231, CCT3, PPP2R2A, IPO9, RLN2, XPO7, NPM2, FGF17, DOK2, SFTPC, MIR320A, POLR3D, PHYHIP, REEP4, LGI3, PIWIL2, FMO2, GORAB, FMO6P, C1orf105,
SUCO, TOP1P1, FASLG, LOC286059, METTL18, SORBS3, C8orf58, PDLIM2, BIN3-IT1, LEMD1, DPYSL2, SNAPIN, PPFIA4, GFRA2, LOC100507156, STX6, MIR3121, FLJ23867, IER5, ACP6, LINC01699, SNORD47, SNORD44, SNORD81, SNORD80,
ZBTB37, GAS5, SNORD77, SNORD74, SNORD75, SNORD78, SNORD79, SNORD76, GAS5-AS1, MIR557, RORC, RUMY1, MIR5087, PRRX1, IQGAP3, MEF2D, PMF1, PMF1-BGLAP, TSEN15, CHMP7, TNFRSF10D, FMO5, MIR1295A, MIR1295B, FMO3,
OR6K3, TMEM255B, CHAMP1, MNDA, PRKN, PEX11B, RBM8A, GNRHR2, RASA3, HJV, ITGA10, TXNIP, POLR3GL, ANKRD34A, FIRRM, LIX1L, FRMPD2B, SCYL3, CENPL, EBF2, DOCK5, BNIP3L, MSR1, NUDT18, HR,
DMTN, RHOBTB2, TNFRSF10B, PRRC2C, LOC254896, MIR101-2, SPTA1, SELL, CREG1, CHRNB2, LHX4-AS1, TOR1AIP2, ACBD6, CEP350, SHCBP1L, MPC2, TIPRL, ANKRD36BP1, SFT2D2, RC3H1, LOC100505918, XCL2, XCL1, AVPR1B, RGS8,
INSL6, C1orf21, SMG7, SMG7-AS1, NCF2, APOBEC4, ARPC5, COLGALT2, LMOD1, CRB1, CFHR5, OR4N3P, LOC728989, TPD52L3, RANBP6, MIR4665, UHRF2, IL33, MLANA, RGS4, RGS5, POGK, ILDR2, TADA1, MAEL,
NUDT17, PIAS3, POLR3C, CD160, RRAGA, IFI16, AIM2, ERMP1, SLC9C2, DARS2, KRTCAP2, MIR92B, MUC1, THBS3, MTX1, TRIM46, PMVK, CKS1B, MIR4258, PYGO2, PBXIP1, SHC1, ZBTB7B, ADAM15, DCST1,
EFNA4, EFNA3, LOC100505666, DCST2, FMO4, NAV1, FMO1, GPHRA, CFAP126, MPZ, SDHC, LINC01142, FHIP2B, TUSC1, EGR3, CCDC181, BLZF1, SLC19A2, ADCY10, IDO2, CD274, BMP1, IL24, FCAMR, FCMR,
PIGR, SHE, UBE2Q1, TDRD10, SNAPC3, RCSD1, MR1, SRGAP2, ZNF648, RNASEL, QSOX1, DHX9, SERPINC1, TBX19, GJA5, LOC284648, TOR3A, SLC25A44, SEMA4A, RGL1, PYHIN1, FMO9P, REREP3, MIR4654, C1orf226,
SPATA46, UHMK1, MIR556, HSD17B7, RNU6-53P, SSR2, RPL31P11, FCRLB, DUSP12, BRD10, FCRLA, MIR3152, RASAL2-AS1, DPT, NUF2, GPA33, STYXL2, PDZK1, SCARNA8, NEK7, ANKRD35, RNF115, RPS6, CADM3-AS1, ACKR1,
CADM3, OR10J1, OR10J3, CRP, VSIG8, PLIN2, DUSP23, CFAP45, LINC01133, LOC649352, RIC1, NTMT2, MIR3119-1, MIR3119-2, LOC100505795, LENEP, FLAD1, EFNA1, LOC440700, PLPP6, PDCD1LG2, RGS16, FCER1G, TOMM40L, MIR5187,
APOA2, ADAMTS4, NDUFS2, NR1I3, PCP4L1, NIT1, KLHDC9, B4GALT3, PFDN2, UFC1, ARHGAP30, USF1, NECTIN4, DEDD, USP21, PPOX, TSTD1, CCDC190, MIR3658, MIR4735, PPP3CC, F5, LCE3E, PFKFB2, YOD1,
DYRK3, CD55, C4BPA, C4BPB, RASSF5, IL10, ADAR, IKBKE, BCL9, NPHS2, SNORA80E, ARHGEF2, RXFP4, RIT1, KHDC4, SCARNA4, ATP1B1, FAM78B, MIR921, GLUL, TEDDM1, RGSL1, LINC00272, TOR1AIP1, LAMC1,
GPR161, LINC00626, FAM20B, MYO16, C1orf116, CD247, FDPS, CLK2, ENTREP3, SCAMP3, RUSC1, RUSC1-AS1, MIR555, OLFML2B, SH2D1B, ATP11A, RAB25, LAMTOR2, UBQLN4, MEX3A, DENND1B, SEC16B, DAOA, GBA1, CASQ1,
NHLH1, DCAF8, SUMO1P3, ATP1A2, PEA15, KCNJ10, PIGM, POU2F1, LOC729732, OR6Y1, OR10J5, APCS, FCRL6, IGSF9, TAGLN2, HAUS6, LOC100506023, CDC37L1, CER1, LMX1A, ITLN2, ITLN1, DPM3, SLC50A1, TMCO1,
LY9, SLAMF7, DMAC1, F11R, MTUS1, NCSTN, MRPS14, SYT11, SLC39A14, RGS18, GPR52, IL20, LINC01235, GON4L, PPP1R15B, DAOA-AS1, RHEX, ANGPTL1, GLIS3-AS1, POU5F1P4, FIGNL1, PKLR, HCN3, SLC7A2, ASH1L-AS1,
KIAA0040, CFH, TNN, SCARNA3, UAP1, TFDP1, LMNA, ARNT, CTNNA2, LOC391322, GSTT1, LOC730102, GBA1LP, SLAMF6, CD84, PEX19, IGSF8, KCNJ9, TNFRSF19, ATF6, NBPF14, RLN1, MIR4424, C1orf220, TEX35,
DENND4C, FCER1A, SNHG28, SLAMF8, LOC100506422, KCNN3, MIR488, NPL, FGF14, MPDZ, COPA, NFASC, CDC27, ZDHHC21, LAMC2, CR2, MAPKAPK2, IL19, PSIP1, LOXL2, MPZL1, KIAA1614, YY1AP1, LCE3D, RALGPS2,
CFHR3, ODR4, TPR, PRG4, OCLM, PTGS2, POM121L8P, ASH1L, MIR1207, MSTO1, ACER2, EDEM3, SYT2, SLAMF1, ANK1, SPRR2G, SPRR2F, SPRR2C, IVNS1ABP, GS1-279B7.1, MIR181A1HG, LELP1, PRR9, RNF2, TRMT1L,
CSRP1, SLC25A18, SPATA6L, KCNT2, CACYBP, DNM3, POU5F1B, BIN3, LINC00624, SELP, PEBP4, S100A9, CD34, FAM163A, LHX4, DCAF6, CACNA1E, LCE2D, LCE3A, LOC389705, TTC39B, PDC, STMN4, SPRR3, COL4A1,
SPRR4, SPRR1A, CASC8, LCE6A, SMCP, IVL, SCARA5, LCE1B, LCE1A, VANGL2, ZMAT4, SPRR1B, SPRR2E, SPRR2D, SPRR2A, SPRR2B, RXRG, ALDH9A1, LINC00583, KIAA1217, RGS21, CCAR2, MIR29C, MIR29B2, LOC148696,
ADAM28, INTS3, HSPA6, LCE4A, LCE2A, FCGR2A, KIRREL1, PLA2G4A, MIR1204, LCE1F, TYRP1, KPRP, LRATD2, MIR1206, DDC, MIR1208, SLAMF9, MIR1205, MIR205HG, MIR205, MIR1233-2, MIR1233-1, BRINP2, CCDC171, RGS13,
RGS1, TNFRSF10C, PCAT1, PUM3, VLDLR, KCNV2, TRAF3IP3, C1orf74, HSD11B1, G0S2, VLDLR-AS1, RASAL2, BRINP3, IRF6, NMNAT2, DDR2, LRRC52, KIFAP3, TTC28, MGST3, SACK1A-AS1, SACK1A, MIR4663, TBC1D31, NOS1AP,
PBX1, RGS2, LCE2B, PLXNA2, FBXO32, TDRD5, ABL2, ZHX1, C8orf76, ZHX1-C8orf76, HMCN1, SLC1A1, LCE2C, MIR4260, MROH9, CSMD1, LOC400794, UBE2E2, PAPPA2, ASTN1, CD244, CSGALNACT1, LRP6, DEGS1, FBXO28,
NTAQ1, LINC00861, CD46, DOCK8-AS1, GLRX2, UTP25, DERL1, TRIB1, DSCC1, LINC00964, ZNF572, SQLE, LURAP1L, MZF1, ADAMTSL1, DEFB109A, OR4N4, PLEKHA6, MTMR7, HAS2-AS1, HAS2, MIR4742, WDR26, CNIH4, MIR1278,
CAPN8, LBR, CCDC185, CTSE, ATAD2, RO60, CAMK1G, KPLCE, BROX, FAM177B, MIA3, AIDA, HHIPL2, TAF1A, FAM91A1, WASHC5, POTED, LINC02817, LOC100131691, MIR320B2, BAGE, DMRTA1, TATDN1, NDUFB9, UTP23,
RAD21-AS1, MIR3610, TAF2, RNF139, TMEM65, COL14A1, LINC01347, DUSP10, MTBP, COP1, CR1L, CNTLN, MIR664A, SNORA36B, MIR215, MIR194-1, IARS2, UCHL5, LINC00977, SERTAD4-AS1, SERTAD4, LYPLAL1, LINC00467, KLHL38, HLX,
SDE2, LEFTY2, ACBD3, MIXL1, LEFTY1, PYCR2, LIN9, STUM, DEPTOR, CCN3, MIR875, MIR599, NVL, AK3, OC90, CENPBD2P, CD48, BATF3, TP53BP2, NENF, RAD21, AARD, NEK2, RNF187, ABCB10,
DUSP5P1, ACTA1, NUP133, DMRT2, MRPL13, LOC440704, TYW2, CAPN2, LINC00869, ASAP1-IT1, XPR1, PACC1, SNORA16B, PPP2R5A, SLC30A10, BPNT1, MIR3156-3, DMRT3, LINC00210, ENPP2, RD3, TRAF5, ANXA13, PRSS38, C1orf35,
MIR3620, MRPL55, WNT3A, ARF1, GJC2, IBA57, JMJD4, WNT9A, ZNF847P, GUK1, SNAP47, MIR5008, LOC100130093, H3-3A, ITPKB, PSEN2, TGFB2-AS1, RRP15, SRP9, COLEC10, FAM90A10, FAM90A7, MIR3122, DTL, RFX3,
GARIN4, ATF3, NSMCE2, ASAP1-IT2, EIF3H, SLC30A1, CR1, TRIM17, H2BC26, H2AC25, H3-4, MIR4666A, TAF5L, SPHAR, RAB4A, CCSAP, ZHX2, HPYR1, LINC01239, TMEM71, CDKN2A-AS1, EPRS1, RCOR3, SAXO1, RCL1,
DMRT1, CAMK4, LYPLAL1-AS1, MTARC1, MAL2, FLVCR1-DT, GLDC, MED30, URB2, NSL1, TATDN3, ZBTB18, MIR5194, CNIH3, RPS6KC1, PPIAL4E, COL4A2, LCE1C, ADSS2, SPAG11A, GSDMC, EIF2D
